Organism: Homo sapiens
Source: Harmonizome dataset GAD Gene-Disease Associations
Set type: disease
Association: gene-disease associations curated from genetic association studies
Measurement: genetic association by data aggregation from genome-wide association and other genetic association studies

Genes (15):
- ARHGAP12 (Rho GTPase activating protein 12)
- CCDC7 (coiled-coil domain containing 7)
- CCNY (cyclin Y)
- CREM (cAMP responsive element modulator)
- CUL2 (cullin 2)
- EPC1 (enhancer of polycomb 1)
- ITGB1 (integrin subunit beta 1)
- KIF5B (kinesin family member 5B)
- LYZL2 (lysozyme like 2)
- MAP3K8 (mitogen-activated protein kinase kinase kinase 8)
- MTPAP (mitochondrial poly(A) polymerase)
- NRP1 (neuropilin 1)
- PARD3 (par-3 family cell polarity regulator)
- SVIL (supervillin)
- ZEB1 (zinc finger E-box binding homeobox 1)

Set: cardiac stroke volume to regular exercise
disease cluster belonging to disease group cardiovascular (Genetic Association Database)
